Factor: Xrn2 (5'-3' exoribonuclease 2)
Species: Mus musculus
Database: ChIP-Atlas target genes
Method: ChIP-seq peaks within 1 kb of the transcription start site, averaged over public experiments; at most 1,000 genes are listed

Genes ranked by mean peak score (1000):
Skp1, Taf9, Rad17, Ak6, Vdac2, Stam2, Zfp335, Vti1b, Stam, Mapkapk5, Tbck, Aimp1, Ipo13, Nup85, Suds3, Zfp661, Mrps5, Sart3, Iscu, Lyrm4, Fars2, Rpl21, Dync1li2, Lrr1, Psmg2,
Cep76, Tm9sf1, Zranb2, Ube2i, Slc35b1, Usp1, Ndc1, Tsn, Ddx39b, Cox7a2l, Hspa9, Eftud2, Dnaaf19, Polr3f, Dzank1, Mrps7, Gga3, Hadhb, Hadha, Sfi1, Phf14, Coxfa4, Vars1, D17H6S56E-5, Eif4enif1,
Gorab, Ufm1, Gtf3c4, Ddx31, Srd5a1, Nsun2, Pdap1, Bud31, Supv3l1, Upf2, Ice1, Eif2s3x, Dph6, Actr10, Rexo1, Pi4kb, Psmd12, Psmd1, Blcap, Zfp978, Dnaaf10, Pno1, Ap3m1, Ankle2, Adk,
2410002F23Rik, Mrpl11, Pgap2, Nup98, Dctn1, Caprin1, Nup205, Gosr2, Rpl7, Rdh10, Smc2, Fam162a, Mix23, Atp5mg, Rbbp5, Ncln, Rpl35a, Iqcg, Ash2l, Rbks, Babam2, Proser1, Nhlrc3, Cnpy2, Vcf1,
Mtnap1, Pcbd2, Dynlt2a2, Dynlt2a3, Spcs1, Glt8d1, Cdc73, Ermardl2, Sf3b3, Cog4, Gadd45gip1, Rps27a, Clhc1, Xpnpep3, St13, Suclg1, Bag6, Tcte3, Ermardl1, Rps12, Nme6, Cactin, Ttc8, H3c13, H2bc18,
Pcbp1, Rps23, Gng13, Golga5, Cct4, Alkbh5, Tango6, Anapc7, Sec61b, Alg2, Pdf, Polr2e, Zfp433, Gm32687, Zfp672, Polg2, Ercc6l2, Rbm4b, Matr3, Cs, Rabl2, Cops3, Hpgd, Zfp202, Specc1,
Hjurp, A730008H23Rik, Chd8, Cdc42se2, Dux, Pnpla8, Rrs1, Wdr47, H3c6, Gm2237, Ap1g1, Tomm20, Ccnq, Gnpnat1, Pes1, Rcc1l, Slc25a15, Txnrd2, Comt, Dnajb14, Arhgap11a, Mob1a, St3gal2, Poli, Trap1,
Pank3, Ppp2r5a, Suv39h1, Gtf2a2, Fnip1, G3bp2, Gopc, Dnajc1, Akap10, Lsm6, Maml1, Paip2b, Oma1, Tom1, Urgcp, Colgalt1, Anapc10, Abce1, Cdc16, Selenof, Hs2st1, Napepld, Zfp869, Exosc5, Bckdha,
Crppa, 2310033P09Rik, Xrcc1, Mrto4, Fut8, Emc1, Gid4, Taok1, Pole4, Nipa2, Nelfa, Nae1, Ca7, Tmem170, Pak1ip1, Phkb, Itfg1, Neto2, Meiosin, Pcm1, Rsph3b, Hmgn2, Klhl36, Dcp1b, Nol7,
H3c2, Nup93, Smg7, Mtres1, H3c7, Resf1, Ndufa10, 2300009A05Rik, Hmgxb4, Orai3, Canx, Ppp3cb, Kctd5, Smu1, Prr7, Gsr, Zfp963, Cpe, Arhgef7, Impact, Tmem192, Nbeal1, Amacr, Nmd3, 4921524J17Rik,
Dennd6a, Mtmr7, Brd7, Nras, Lsm2, Tasor, Usp53, Cnih4, Senp8, Ncor1, Myo9a, Edc3, Fam89b, Xtbd1, Rc3h2, Cisd2, Spcs3, H3c15, H3c14, Pls1, Snrpe, Lims1, Wdr45b, Osbpl1a, Ddhd2,
Pskh1, Pdia5, Immt, Trmt9b, Mcph1, Marchf8, Psmd7, Dars1, Adipor2, Sec24a, Trappc6b, Secisbp2, Zfand6, Vac14, Phf10, Iws1, Mfap3, Fkbp9, Fam114a2, Clcn3, Ywhaq, Spice1, Phykpl, Slc18a1, Atp6v1b2,
9530068E07Rik, Zfp868, Ggact, Zfp62, Dtwd2, Usp22, Snrnp70, Nsmce4a, Trim7, 4930447C04Rik, Rps3a1, Natd1, Pld6, Anapc5, Trim41, Stxbp5l, Fus, Micu3, H2ax, 4930453N24Rik, Eri1, Twf1, Gatad2a, Chmp3, Zfp964,
Zfp639, Rpn1, Rabgap1, Pdss1, Ccnb2, 2310009B15Rik, Usp13, Mme, H2az2, Galnt7, Abraxas1, Zswim7, Usp37, Ttc19, Map10, Cnot9, Cnep1r1, Casc3, Scai, Nt5m, Dctd, AU041133, Siah1a, Garre1, Dnajc19,
Sap30, Rplp0, Hint3, Gmfb, Zfp57, Rad18, Champ1, Prpsap2, H2bc22, H2ac22, Lyset, Moap1, Glrx2, Ddx19a, Zfp959, Zfp397, Slc22a5, Dnaja2, Atg4c, Naa25, Med7, Prag1, Naa16, Kansl1, Bloc1s5,
Rpn2, Mroh8, Zfp982, Ncoa7, Gab1, Eci1, Rcn2, Asah1, Nap1l4, Lypla1, Pxk, Hps5, Gtf2h1, Bcl2l13, Slirp, Nrp, Man2c1, Alkbh1, Setd6, Mgat1, Hsdl1, Dnaaf1, Zfp1, Plpp1, Mkrn2,
Phactr4, Mtpn, Senp1, Pfkm, Myl4, Fnta, Cdc27, Ankrd40, Adpgk, Thoc1, E2f5, Ist1, Ttc3, Tbc1d20, Pigp, Rpl5, H1f2, Etnk1, Dbr1, Mphosph9, Mtrfr, Chgb, Zfp219, Pet117, Kat14,
Chpt1, Spg7, Nvl, Nup153, Hlcs, Gfod2, Rbl1, Otud4, Polb, Drc8, Atp6v1h, Tspyl1, Tm2d2, Armc8, Adam9, Zfp398, Wdsub1, Rdh14, Ipo11, Dusp12, Terb1, Arcn1, Zkscan8, Ndufv2, Leprotl1,
Chmp5, Bag1, Sec62, Scoc, Kbtbd2, Dguok, Ankrd10, Styx, Mtmr3, Baz2b, Prdx1, Myl12a, Mmadhc, Kctd9, Gemin5, Etaa1, Cyrib, Cdca2, Spr, Zfp212, Tsg101, Tmx3, Pgam5, Ibtk, H2bc12,
H2ac12, Zfp106, Rfwd3, Nutf2, Cyld, Zfp82, Ptges2, Mycbp, Psma3, Dhx15, Znrf1, Rps10, Nat10, Exoc6b, Tdp2, Smarcad1, Acot13, Vwa8, Tut7, Tecpr2, Snx9, Slc36a1, Sdhaf2, Pank2, Mbtps1,
Cpsf7, Cinp, Zfp451, Rnf14, Rex1bd, Nudt19, Col23a1, Amdhd2, Zfp638, Tvp23b, Nprl3, Zdhhc13, Ube2h, Trpc4ap, Rnf38, Rac1, Jpt2, Ubtd2, Mcrip2, Avl9, Ripk2, Mrps35, Dnaja1, Mmaa, Efcab14,
Zdhhc1, Ankfy1, Timmdc1, Sh3gl2, Serbp1, Rps6, Bcas2, Rad54l2, Peak1, Hmg20a, Ttc32, Tomt, Sgpl1, Rnf4, Rab5b, Lamtor1, Phip, Atp11b, Vps36, Itfg2, Ei24, Chek1, Pms1, Ormdl1, Tmem17,
Sft2d3, Rbm27, Fam133b, Cfap97, Asns, Secisbp2l, Hectd4, Atxn2l, Actr3b, Zdhhc21, Ptpdc1, Fgd4, Dnm1l, Dlat, Ap1m1, Romo1, Nfs1, Gm3739, Ythdc2, Rpusd2, Pgap6, Kbtbd6, Ctcf, Cltc, Rps6ka5,
Itgb1, Glg1, Dcaf1, Coa6, Abcb1b, Terf2, Ckap2, Atad2, Tnrc6a, Tbc1d9, Spg11, Sec61a2, Celf1, Tomm70a, Selenos, Pdcd2, Msh2, Rhot1, Gnai3, Fnbp4, Tnpo2, Ndufab1, Mpv17l, Exosc6, Tyw5,
Rpp21, Ppig, Maip1, Slc25a46, Psen1, Plaa, Ankrd50, Zfyve9, Tubg1, Tlcd5, Tfrc, Retreg3, Exoc2, Zfp74, Tasp1, Ss18, Pdhx, Cox18, Apip, Selenot, Epn1, Clcc1, Zfp280d, Gga2, Zfp119b,
Vcp, Slc35e2, Parp6, Ddx39a, Ube3a, Txndc15, Gtf2e2, Cdkn2aip, Alg9, Zmynd12, Vps4a, Tmco1, Snx14, Sdha, Ppcs, Nup54, Ccdc127, Uqcrq, Gpatch8, Cenpv, Cbfa2t2, Atad5, Usp14, Sod2, Zfp268,
Dis3l2, Abhd10, Ubxn8, Kbtbd12, Aff4, Sgo2a, Rnf170, Mrps28, Hook3, Txnl4a, Slc9d1, Naa12, Dnajb1, Dcun1d2, Arhgap42, Zfp422, Tex10, Crlf3, Xpot, Cdk20, Zfp511, Tubgcp2, Rtn3, Ivns1abp, Etfrf1,
Donson, Dnai7, Trps1, Lipt2, Gucy1a2, Atad3a, Zfp871, Fbxo22, Ankrd12, Zfp617, Uckl1, Slc7a6, Get4, Fxr2, Elmo3, Wdr41, Phlpp2, Elob, Zfp709, Wdr4, Pigf, Iba57, Cript, Caprin2, Rpl17,
Hps3, Chrac1, Yipf5, Dnai4, Wdhd1, Tprkb, Tacc1, Srr, Sra1, Socs4, Smg6, Rufy1, Nat8f1, Mier1, Fbxo27, Cbfb, Ca2, Srek1, Nfyc, N4bp1, Luc7l, Herpud2, Eml4, Dck, Ctxn1,
Cherp, Znfx1, Zfp2, Ggnbp2, Eif4h, Urb2, Taf5l, Mtch2, Ipo7, Hnrnpm, Slc35a3, Rffl, Hmgb2, Hint1, Fbxo4, Atp5f1e, Slc25a42, Septin8, Rundc3b, Pibf1, Eif2ak3, Dis3, Ctnna1, Vegfc, Ublcp1,
Mtg1, Gpsm2, Dennd5b, B3galt4, Srsf7, Grk5, Dnajc6, Capn7, Arf1, Zfhx3, Tarbp1, Pard3, Kdm3a, Katnbl1, Eefsec, Derl1, Vps13b, Rcbtb1, Prkci, Pikfyve, Mtmr9, Lig3, Idh1, Eri3, Edem3,
Cmpk1, Casd1, Tubd1, Thoc7, Stxbp4, Stk38l, Rps6kb1, Epn2, Cox11, Ube2v2, Sntb2, Slc30a5, Rbl2, Nalcn, Map3k6, Eya1, Arnt, Arl2bp, Ubap2l, Supt5, Klf7, Heatr3, Fam241a, Ep300, Dock9,
Ltap1, Nup35, Mcm6, Itm2b, Dpysl2, Cd47, Tmem179b, Rps20, Rasal2, Igsf11, Crem, Chd1l, Ascc3, Rnaseh2b, Osgin2, Lsm1, Edc4, Bag4, Wbp11, Sugp1, Ptpn2, Naxd, Mau2, BC049715, Ska3,
Rbm12b2, Mrps15, Mrpl57, Jcad, Spidr, Puf60, Prrg4, Pih1d2, Nkapd1, Il17rd, Hnrnph1, Zfp991, Pura, Llgl1, Lactb2, Kif5b, Coil, Zbtb37, Tdp1, Drg1, Nploc4, Thrap3, Rmi2, Ptp4a1, Pafah1b1,
Kif13b, Armh3, Xrn2, Tfdp1, Tesk2, Pcolce2, Nabp1, Med1, Hmox2, Chuk, Zkscan2, Tef, Pkd1, Pcyt1a, Nfe2l1, Heatr6, Ctnna3, Arf4, Akirin2, Trp53inp1, Slc12a4, Ptprk, Endog, Cystm1, Cep250,
Tor1a, Taf1d, Sqstm1, Rabep1, Lig4, E130308A19Rik, Dut, Abhd13, Bkgd, Wdtc1, Snrpd1, Map2k2, Eya3, Bub1, Zfp612, Ufl1, Thg1l, Rbm48, Pex1, Pofut4, Hycc1, Wdr70, Uri1, Tubgcp3, Trip4,
Nub1, Csnk1g1, Chrna5, Zfp984, Trdmt1, Tmem231, Pprc1, Pdpr, Nfatc3, Ndufb5, Naca, Mtf2, Mrpl47, Fbxo25, Synrg, Mblac1, Malsu1, Gars1, Cdk12, Atg16l1, Tti1, Sdf2l1, Rprd1b, Thoc2l, Palld,
Mdm4, Lrch3, Qtman, Fgfbp3, Eml5, Zfp39, Ric8b, Fam53a, Rpp25, Nipsnap2, Pabir1, Dstyk, Clgn, Wdr48, Tpmt, Skp2, Myo6, Lmbrd2, Kdm1b, Cdh1, Cdc7, Uap1, Ttc14, Spopl, Riox2,
Rad23a, Cacna1a, Btbd10, Armc1, Zfp882, Rab14, H1f4, Gnal, Fanca, Erlin1, Cnot8, Abi2, Zpbp, Zfp143, Vps35, Pwp1, Orc6, Gmps, Galk2, Cops2, Aspscr1, Usp49, Tdrd3, Slc30a9, Ran,
Rabif, Slc71a2, Gbe1, Cyth2, Tmem106b, Ninl, Abcb10, Rfc4, Rab6a, Plekha1, Opn3, Nsfl1c, Kifc5b, Hspa4, Arhgap12, Abhd16a, Srp54c, Srp54b, Seh1l, Mios, Hdhd5, Appl1, Adar, Wdr27, Ube2g1
